Organism: Homo sapiens
Source: DrugCentral

Targets (30):
- ADRA1A (adrenoceptor alpha 1A): pKi 8.92; gpcr
- ADRA1B (adrenoceptor alpha 1B): pKi 8.409; gpcr
- ADRA2A (adrenoceptor alpha 2A): pKi 8.187; gpcr
- ADRA2B (adrenoceptor alpha 2B): pKi 8.73; gpcr
- ADRA2C (adrenoceptor alpha 2C): pKi 7.886; gpcr
- ADRB1 (adrenoceptor beta 1): pKi 5.301; gpcr
- ADRB2 (adrenoceptor beta 2): pKi 5.301; gpcr
- CHRM1 (cholinergic receptor muscarinic 1): pKi 6.107; gpcr
- CHRM2 (cholinergic receptor muscarinic 2): pKi 6.039; gpcr
- CHRM3 (cholinergic receptor muscarinic 3): pKi 5.491; gpcr
- CHRM5 (cholinergic receptor muscarinic 5): pKi 6.565; gpcr
- DRD1 (dopamine receptor D1): pKi 8.7; gpcr
- DRD2 (dopamine receptor D2): antagonist; mechanism of action; pKi 8.75; gpcr
- DRD3 (dopamine receptor D3): pKi 9.06; gpcr
- DRD4 (dopamine receptor D4): pKi 8.71; gpcr
- DRD5 (dopamine receptor D5): pKi 7.644; gpcr
- HRH1 (histamine receptor H1): pKi 9; gpcr
- HRH2 (histamine receptor H2): pIC50 8.21; gpcr
- HTR1A (5-hydroxytryptamine receptor 1A): pKi 7.97; gpcr
- HTR1B (5-hydroxytryptamine receptor 1B): pKi 8.4; gpcr
- HTR1D (5-hydroxytryptamine receptor 1D): agonist; pKi 8.4; gpcr
- HTR1E (5-hydroxytryptamine receptor 1E): agonist; pKi 8; gpcr
- HTR2A (5-hydroxytryptamine receptor 2A): antagonist; mechanism of action; pKi 9.61; gpcr
- HTR2B (5-hydroxytryptamine receptor 2B): pKi 9.8; gpcr
- HTR2C (5-hydroxytryptamine receptor 2C): pKi 9.93; gpcr
- HTR3A (5-hydroxytryptamine receptor 3A): pKi 6.349; ion channel
- HTR5A (5-hydroxytryptamine receptor 5A): pKi 8.6; gpcr
- HTR6 (5-hydroxytryptamine receptor 6): pKi 9.22; gpcr
- HTR7 (5-hydroxytryptamine receptor 7): pKi 9.47; gpcr
- SLC6A3 (solute carrier family 6 member 3): pKi 5.504; transporter

Compound: asenapine
